Organism: Danio rerio
Source: FishEnrichr library GO Biological Process 2018
Set type: genes annotated to a Gene Ontology biological process

Genes (26):
- adgrg1 (adhesion G protein-coupled receptor G1)
- erbb2 (erb-b2 receptor tyrosine kinase 2)
- erbb3b (erb-b2 receptor tyrosine kinase 3b)
- foxd3 (forkhead box D3)
- gna12a (G protein subunit alpha 12a)
- gna13a (G protein subunit alpha 13a)
- gna13b (G protein subunit alpha 13b)
- hmgcs1 (3-hydroxy-3-methylglutaryl-CoA synthase 1 (soluble))
- irf8 (interferon regulatory factor 8)
- kmt2a (lysine methyltransferase 2A)
- leo1 (LEO1 component of Paf1/RNA polymerase II complex)
- nkx2
- nlrc3l (NLR family, CARD domain containing 3-like)
- notch3 (notch receptor 3)
- nrg1 (neuregulin 1)
- nsfa (N-ethylmaleimide-sensitive factor a)
- olig1 (oligodendrocyte transcription factor 1)
- olig2 (oligodendrocyte lineage transcription factor 2)
- prdm8
- prdm8b (PR domain containing 8b)
- rbpja (recombination signal binding protein for immunoglobulin kappa J region a)
- si:dkeyp-41f9
- slc7a7 (solute carrier family 7 member 7)
- smo (smoothened, frizzled class receptor)
- sox10 (SRY-box transcription factor 10)
- tuba8l3 (tubulin, alpha 8 like 3)

Gene list: glial cell development (GO:0021782)
